Compound: DINOPROSTONE
Species: Homo sapiens
Database: DGIdb

Targets (15):
- CATSPER1 (cation channel sperm associated 1): activator; GuideToPharmacology
- CATSPER2 (cation channel sperm associated 2): activator; GuideToPharmacology
- CATSPER3 (cation channel sperm associated 3): activator; GuideToPharmacology
- CATSPER4 (cation channel sperm associated 4): activator; GuideToPharmacology
- PTGDR (prostaglandin D2 receptor): agonist; GuideToPharmacology
- PTGDR2 (prostaglandin D2 receptor 2): agonist; GuideToPharmacology
- PTGER1 (prostaglandin E receptor 1): agonist; ChEMBL, DTC, GuideToPharmacology, TEND, TdgClinicalTrial
- PTGER2 (prostaglandin E receptor 2): agonist; ChEMBL, GuideToPharmacology, TEND, TTD, TdgClinicalTrial
- PTGER3 (prostaglandin E receptor 3): agonist; ChEMBL, DTC, GuideToPharmacology, TEND, TdgClinicalTrial
- PTGER4 (prostaglandin E receptor 4): agonist; ChEMBL, DTC, GuideToPharmacology, TEND, TdgClinicalTrial
- PTGFR (prostaglandin F receptor): agonist; GuideToPharmacology, TTD
- SLCO2A1 (solute carrier organic anion transporter family member 2A1): GuideToPharmacology
- SLCO3A1 (solute carrier organic anion transporter family member 3A1): GuideToPharmacology
- TBXA2R (thromboxane A2 receptor): agonist; GuideToPharmacology
- TSHR (thyroid stimulating hormone receptor): DTC
